Organism: Homo sapiens
Source: miEAA, miRPathDB GO Biological process mature

microRNAs (4):
hsa-miR-1-3p, hsa-miR-146a-5p, hsa-miR-200a-3p, hsa-miR-381-5p

microRNA set: response to interferon-alpha
